# spindle assembly (GO:0051225)

Organism: Homo sapiens
Source: miEAA, GO Annotations indirect mature

microRNAs (532):
hsa-miR-373-3p, hsa-miR-4295, hsa-miR-1291, hsa-miR-4740-3p, hsa-miR-3622a-3p, hsa-miR-6747-3p, hsa-miR-548ae-5p, hsa-miR-378a-5p, hsa-miR-6764-5p, hsa-miR-6893-5p, hsa-miR-20b-5p, hsa-miR-6086, hsa-miR-345-3p, hsa-miR-93-5p, hsa-miR-6834-3p, hsa-miR-199b-5p, hsa-miR-4726-3p, hsa-miR-548j-5p, hsa-miR-4531, hsa-miR-301a-3p, hsa-miR-23a-5p, hsa-miR-646, hsa-miR-7151-3p, hsa-miR-1913, hsa-miR-1303,
hsa-miR-143-5p, hsa-miR-216a-3p, hsa-miR-302e, hsa-miR-5682, hsa-miR-4659b-3p, hsa-miR-3614-5p, hsa-miR-6748-5p, hsa-miR-548am-3p, hsa-miR-4722-3p, hsa-miR-7-1-3p, hsa-miR-450b-5p, hsa-miR-6779-5p, hsa-miR-744-5p, hsa-miR-378b, hsa-miR-106a-5p, hsa-miR-6890-3p, hsa-miR-550a-3-5p, hsa-miR-6809-5p, hsa-miR-3176, hsa-miR-4430, hsa-miR-3140-3p, hsa-miR-4773, hsa-miR-8087, hsa-miR-4652-3p, hsa-miR-363-3p,
hsa-miR-4796-3p, hsa-miR-30c-2-3p, hsa-miR-297, hsa-miR-222-3p, hsa-miR-378c, hsa-miR-592, hsa-miR-324-3p, hsa-miR-1298-3p, hsa-miR-1234-3p, hsa-miR-10b-5p, hsa-miR-324-5p, hsa-miR-4670-3p, hsa-miR-519a-3p, hsa-miR-4322, hsa-miR-4279, hsa-miR-548ah-3p, hsa-let-7g-3p, hsa-miR-4302, hsa-miR-6503-3p, hsa-miR-106b-5p, hsa-miR-4705, hsa-miR-493-5p, hsa-miR-4273, hsa-miR-4319, hsa-miR-877-5p,
hsa-miR-661, hsa-miR-6790-3p, hsa-let-7a-2-3p, hsa-miR-4725-5p, hsa-miR-887-5p, hsa-miR-5692a, hsa-miR-432-3p, hsa-miR-548l, hsa-miR-196a-3p, hsa-miR-5690, hsa-miR-302a-3p, hsa-miR-186-3p, hsa-miR-25-3p, hsa-miR-24-3p, hsa-miR-548ab, hsa-miR-526b-3p, hsa-miR-5586-3p, hsa-miR-548ay-5p, hsa-miR-196b-3p, hsa-miR-4423-3p, hsa-miR-520h, hsa-miR-484, hsa-miR-3913-5p, hsa-miR-433-3p, hsa-miR-362-3p,
hsa-miR-122-5p, hsa-miR-302d-3p, hsa-miR-3929, hsa-miR-520d-3p, hsa-miR-766-3p, hsa-miR-3136-5p, hsa-miR-7106-5p, hsa-miR-670-5p, hsa-miR-6848-3p, hsa-miR-5589-5p, hsa-miR-4468, hsa-miR-4684-5p, hsa-miR-130a-3p, hsa-miR-520g-3p, hsa-miR-4715-3p, hsa-miR-26b-5p, hsa-miR-17-5p, hsa-miR-6836-3p, hsa-miR-4692, hsa-miR-6778-3p, hsa-miR-654-5p, hsa-miR-6499-3p, hsa-miR-6759-5p, hsa-miR-4755-3p, hsa-miR-508-5p,
hsa-miR-6878-5p, hsa-miR-4478, hsa-miR-562, hsa-miR-6860, hsa-miR-8485, hsa-miR-555, hsa-miR-4434, hsa-miR-4732-3p, hsa-miR-941, hsa-miR-6749-3p, hsa-miR-5703, hsa-miR-1306-5p, hsa-miR-7849-3p, hsa-miR-504-3p, hsa-miR-548ar-5p, hsa-miR-519b-3p, hsa-miR-620, hsa-miR-668-3p, hsa-miR-93-3p, hsa-miR-548d-5p, hsa-miR-6821-3p, hsa-miR-30c-1-3p, hsa-miR-548ad-5p, hsa-miR-6807-3p, hsa-miR-548w,
hsa-miR-1976, hsa-miR-1304-3p, hsa-miR-3194-3p, hsa-miR-7156-3p, hsa-miR-548ap-5p, hsa-miR-6715b-5p, hsa-miR-4310, hsa-miR-5694, hsa-miR-4514, hsa-miR-660-3p, hsa-miR-5001-3p, hsa-miR-376a-2-5p, hsa-miR-3189-3p, hsa-miR-512-3p, hsa-miR-5192, hsa-miR-4501, hsa-miR-16-5p, hsa-miR-3613-3p, hsa-miR-4269, hsa-miR-7703, hsa-miR-30a-5p, hsa-miR-6742-3p, hsa-miR-3646, hsa-miR-4778-5p, hsa-miR-4712-3p,
hsa-miR-4477a, hsa-miR-6081, hsa-miR-548ae-3p, hsa-miR-6507-5p, hsa-miR-3187-5p, hsa-miR-612, hsa-miR-6504-3p, hsa-miR-331-3p, hsa-miR-4465, hsa-miR-3122, hsa-miR-567, hsa-miR-215-5p, hsa-miR-6731-5p, hsa-miR-3940-5p, hsa-miR-124-3p, hsa-miR-4480, hsa-miR-3919, hsa-miR-511-5p, hsa-miR-4268, hsa-miR-6513-5p, hsa-miR-30d-5p, hsa-miR-196a-5p, hsa-miR-7107-5p, hsa-miR-922, hsa-miR-130b-3p,
hsa-miR-3622a-5p, hsa-miR-2276-3p, hsa-miR-6807-5p, hsa-miR-519d-3p, hsa-miR-6844, hsa-miR-378d, hsa-miR-5698, hsa-miR-6787-3p, hsa-miR-588, hsa-miR-548c-3p, hsa-miR-548aq-3p, hsa-miR-186-5p, hsa-miR-497-5p, hsa-miR-665, hsa-miR-4722-5p, hsa-miR-520b-3p, hsa-miR-483-3p, hsa-miR-2467-3p, hsa-miR-6516-5p, hsa-miR-125a-5p, hsa-miR-6796-3p, hsa-miR-548ac, hsa-miR-3065-5p, hsa-miR-6512-3p, hsa-miR-3135b,
hsa-miR-6769a-5p, hsa-miR-585-5p, hsa-miR-876-3p, hsa-miR-548as-5p, hsa-miR-6855-3p, hsa-miR-6857-3p, hsa-miR-367-3p, hsa-miR-602, hsa-miR-302b-3p, hsa-miR-15a-5p, hsa-miR-4635, hsa-miR-455-3p, hsa-miR-6765-3p, hsa-miR-4507, hsa-miR-6861-5p, hsa-miR-335-5p, hsa-miR-7156-5p, hsa-miR-1252-3p, hsa-miR-4711-3p, hsa-miR-34a-3p, hsa-miR-6840-3p, hsa-miR-30e-3p, hsa-miR-6808-5p, hsa-miR-1247-3p, hsa-miR-181d-5p,
hsa-miR-6884-5p, hsa-miR-890, hsa-miR-1277-5p, hsa-miR-4772-3p, hsa-miR-21-5p, hsa-miR-6796-5p, hsa-miR-214-5p, hsa-miR-548h-3p, hsa-miR-424-5p, hsa-miR-4659a-3p, hsa-miR-6514-3p, hsa-miR-4516, hsa-miR-6852-5p, hsa-miR-6500-3p, hsa-miR-6830-3p, hsa-miR-221-5p, hsa-miR-5047, hsa-miR-548au-5p, hsa-miR-6849-3p, hsa-miR-329-3p, hsa-miR-212-5p, hsa-miR-4265, hsa-miR-513a-3p, hsa-miR-4668-5p, hsa-miR-128-3p,
hsa-miR-142-3p, hsa-miR-548d-3p, hsa-miR-498-5p, hsa-let-7b-5p, hsa-miR-4645-3p, hsa-miR-5197-3p, hsa-miR-3612, hsa-miR-6511a-5p, hsa-miR-6791-3p, hsa-miR-770-5p, hsa-miR-3133, hsa-miR-374b-3p, hsa-miR-199a-5p, hsa-miR-3689c, hsa-miR-7157-5p, hsa-miR-26a-5p, hsa-miR-4701-5p, hsa-miR-548h-5p, hsa-miR-378a-3p, hsa-miR-192-3p, hsa-miR-1301-3p, hsa-miR-4768-3p, hsa-miR-6780a-5p, hsa-miR-106b-3p, hsa-miR-6893-3p,
hsa-miR-622, hsa-miR-6758-5p, hsa-miR-7-2-3p, hsa-miR-6736-3p, hsa-miR-320a-3p, hsa-miR-3609, hsa-miR-6741-5p, hsa-miR-30c-5p, hsa-miR-92a-2-5p, hsa-miR-4781-3p, hsa-miR-101-3p, hsa-miR-4786-5p, hsa-miR-8055, hsa-miR-181b-5p, hsa-miR-4439, hsa-miR-383-3p, hsa-miR-1183, hsa-miR-6829-3p, hsa-miR-181c-5p, hsa-miR-378h, hsa-miR-3152-5p, hsa-miR-3666, hsa-miR-1253, hsa-miR-619-5p, hsa-miR-6843-3p,
hsa-miR-193b-3p, hsa-miR-195-5p, hsa-miR-20a-5p, hsa-miR-578, hsa-miR-10a-5p, hsa-miR-1307-3p, hsa-miR-4673, hsa-miR-1285-3p, hsa-miR-1281, hsa-miR-548z, hsa-miR-7161-5p, hsa-miR-3185, hsa-miR-323a-5p, hsa-miR-1297, hsa-miR-3681-3p, hsa-miR-3190-5p, hsa-miR-19a-3p, hsa-miR-4438, hsa-miR-513c-5p, hsa-miR-936, hsa-miR-3663-5p, hsa-miR-940, hsa-miR-1271-5p, hsa-miR-196b-5p, hsa-miR-892c-5p,
hsa-miR-548am-5p, hsa-let-7c-3p, hsa-miR-150-5p, hsa-miR-1825, hsa-miR-3973, hsa-miR-4433a-3p, hsa-miR-103a-3p, hsa-miR-4435, hsa-miR-149-3p, hsa-miR-217-5p, hsa-miR-4296, hsa-miR-548ak, hsa-miR-1273h-5p, hsa-miR-4257, hsa-miR-370-3p, hsa-miR-5190, hsa-miR-4774-3p, hsa-miR-5189-5p, hsa-miR-6785-5p, hsa-miR-548a-5p, hsa-miR-4699-3p, hsa-miR-216a-5p, hsa-miR-6783-3p, hsa-miR-6720-5p, hsa-miR-15b-5p,
hsa-miR-1224-3p, hsa-miR-1911-3p, hsa-miR-4252, hsa-miR-1271-3p, hsa-miR-513c-3p, hsa-miR-1288-5p, hsa-miR-615-3p, hsa-miR-6727-3p, hsa-miR-559, hsa-miR-450a-1-3p, hsa-miR-20a-3p, hsa-miR-107, hsa-miR-183-5p, hsa-miR-548s, hsa-miR-4764-5p, hsa-miR-18a-3p, hsa-miR-149-5p, hsa-miR-548o-5p, hsa-miR-650, hsa-miR-98-5p, hsa-miR-6776-5p, hsa-miR-548b-5p, hsa-miR-4424, hsa-miR-4709-3p, hsa-miR-5697,
hsa-miR-4712-5p, hsa-miR-3689a-3p, hsa-miR-4693-5p, hsa-miR-5705, hsa-miR-3922-3p, hsa-miR-3171, hsa-miR-30b-3p, hsa-miR-4728-5p, hsa-miR-6506-5p, hsa-miR-23b-5p, hsa-miR-7152-5p, hsa-miR-192-5p, hsa-miR-96-5p, hsa-miR-23a-3p, hsa-miR-4282, hsa-miR-8073, hsa-miR-3652, hsa-miR-2117, hsa-miR-4513, hsa-miR-30b-5p, hsa-miR-3622b-3p, hsa-miR-548bb-3p, hsa-miR-372-3p, hsa-miR-520c-3p, hsa-miR-548i,
hsa-miR-412-3p, hsa-miR-548aq-5p, hsa-miR-6722-5p, hsa-miR-2116-3p, hsa-miR-6746-5p, hsa-miR-4793-3p, hsa-miR-378i, hsa-miR-1910-3p, hsa-miR-4645-5p, hsa-miR-153-3p, hsa-miR-302c-3p, hsa-miR-301b-3p, hsa-miR-586, hsa-miR-1915-3p, hsa-miR-5582-5p, hsa-miR-519c-3p, hsa-miR-410-3p, hsa-miR-3662, hsa-miR-34b-3p, hsa-miR-6131, hsa-miR-548j-3p, hsa-miR-939-3p, hsa-miR-7158-5p, hsa-miR-19b-3p, hsa-miR-4649-3p,
hsa-miR-520e-3p, hsa-miR-423-3p, hsa-miR-8085, hsa-miR-92a-3p, hsa-miR-7977, hsa-miR-6838-5p, hsa-miR-4448, hsa-miR-548az-5p, hsa-miR-550a-5p, hsa-miR-3160-5p, hsa-miR-92b-3p, hsa-miR-500a-5p, hsa-miR-1270, hsa-miR-181a-5p, hsa-miR-1227-3p, hsa-miR-1343-5p, hsa-miR-5693, hsa-miR-4731-5p, hsa-miR-6799-5p, hsa-miR-548y, hsa-miR-422a, hsa-miR-3606-3p, hsa-miR-1279, hsa-miR-6811-3p, hsa-miR-548x-3p,
hsa-miR-6793-5p, hsa-miR-514a-3p, hsa-miR-6767-3p, hsa-miR-5582-3p, hsa-miR-4666a-3p, hsa-miR-1343-3p, hsa-miR-378e, hsa-miR-125b-5p, hsa-miR-4325, hsa-miR-3074-5p, hsa-miR-590-3p, hsa-miR-377-5p, hsa-miR-32-5p, hsa-miR-182-5p, hsa-miR-4708-3p, hsa-miR-4300, hsa-miR-6788-5p, hsa-miR-526b-5p, hsa-miR-5089-5p, hsa-miR-454-3p, hsa-miR-485-5p, hsa-miR-4449, hsa-miR-142-5p, hsa-miR-548t-5p, hsa-miR-7160-5p,
hsa-miR-514b-3p, hsa-miR-378f, hsa-miR-204-5p, hsa-miR-1827, hsa-miR-548bb-5p, hsa-miR-340-5p, hsa-miR-548aj-3p, hsa-miR-4803, hsa-miR-6089, hsa-miR-148a-3p, hsa-miR-6772-3p, hsa-miR-514b-5p, hsa-miR-6875-3p, hsa-miR-3187-3p, hsa-miR-548m, hsa-miR-548c-5p, hsa-miR-548u, hsa-miR-939-5p, hsa-miR-506-5p, hsa-miR-6856-5p, hsa-miR-541-3p, hsa-miR-520a-3p, hsa-miR-548ah-5p, hsa-miR-5590-3p, hsa-miR-30e-5p,
hsa-miR-3689b-3p, hsa-miR-6769b-5p, hsa-miR-1-3p, hsa-miR-4428, hsa-miR-593-5p, hsa-miR-6883-5p, hsa-miR-1206
